Organism: Homo sapiens
Source: MSigDB 2026.2.Hs, Human Phenotype Ontology

Members (6):
CTSA, GALC, HIKESHI, HYCC1, PSAP, SH3TC2

Gene list: HP_DELAYED_BRAINSTEM_AUDITORY_EVOKED_RESPONSE_CONDUCTION_TIME
Delayed brainstem auditory evoked response conduction time. An abnormal increase (delay) in the conduction time of the brainstem auditory-evoked response. []
Exact source: HP:0004466
